Wide anterior fontanel
Homo sapiens, Human Phenotype Ontology gene annotations

Enlargement of the anterior fontanelle with respect to age-dependent norms.

Identifier: HP:0000260
Synonyms: Large anterior fontanel; Large anterior fontanelle; Large open anterior fontanel; Large open anterior fontanelle; Wide anterior fontanelle; Wide open anterior fontanelle
Parent terms: is a Abnormal anterior fontanelle morphology; is a Large fontanelles

Genes with this phenotype in their diseases (101):
- ADAMTS2 (ADAM metallopeptidase with thrombospondin type 1 motif 2): Ehlers-Danlos syndrome, dermatosparaxis type (OMIM:225410, 4/4)
- ALG9 (ALG9 alpha-1,2-mannosyltransferase): Gillessen-Kaesbach-Nishimura syndrome (OMIM:263210, 4/6); ALG9-CDG (ORPHA:79328, occasional)
- ANTXR1 (ANTXR cell adhesion molecule 1): GAPO syndrome (OMIM:230740)
- ARX (aristaless related homeobox): X-linked lissencephaly with abnormal genitalia (OMIM:300215)
- ATP6V0A2 (ATPase H+ transporting V0 subunit a2): wrinkly skin syndrome (OMIM:278250); autosomal recessive cutis laxa type 2A (OMIM:219200, 12/12)
- B3GLCT (beta 3-glucosyltransferase): Peters plus syndrome (OMIM:261540)
- CBFB (core-binding factor subunit beta): cleidocranial dysplasia 2 (OMIM:620099, 2/5)
- CCDC22 (CCC complex scaffolding subunit CCDC22): Ritscher-Schinzel syndrome 2 (OMIM:300963, 2/2)
- CDC45 (cell division cycle 45): Meier-Gorlin syndrome 7 (OMIM:617063, 1/15)
- CDH11 (cadherin 11): Teebi hypertelorism syndrome 2 (OMIM:619736, 10/19)
- CHUK (component of inhibitor of nuclear factor kappa B kinase complex): Bartsocas-Papas syndrome 2 (OMIM:619339, 1/1)
- CILK1 (ciliogenesis associated kinase 1): Cranioectodermal dysplasia 6 (OMIM:621337, 1/1)
- COG4 (component of oligomeric golgi complex 4): microcephalic osteodysplastic dysplasia, Saul-Wilson type (OMIM:618150, 12/12)
- COG8 (component of oligomeric golgi complex 8): COG8-congenital disorder of glycosylation (OMIM:611182, 1/3)
- COL11A1 (collagen type XI alpha 1 chain): fibrochondrogenesis 1 (OMIM:228520); Fibrochondrogenesis (ORPHA:2021, very frequent)
- COL11A2 (collagen type XI alpha 2 chain): Fibrochondrogenesis (ORPHA:2021, very frequent)
- COL1A1 (collagen type I alpha 1 chain): osteogenesis imperfecta type 3 (OMIM:259420)
- COL1A2 (collagen type I alpha 2 chain): osteogenesis imperfecta type 3 (OMIM:259420)
- COX5A (cytochrome c oxidase subunit 5A): mitochondrial complex IV deficiency, nuclear type 20 (OMIM:619064, 1/2)
- CREBBP (CREB binding lysine acetyltransferase): Rubinstein-Taybi syndrome due to CREBBP mutations (OMIM:180849)
- CRTAP (cartilage associated protein): osteogenesis imperfecta type 7 (OMIM:610682)
- DCHS1 (dachsous cadherin-related 1): van Maldergem syndrome 1 (OMIM:601390, 4/4)
- DDR2 (discoidin domain receptor tyrosine kinase 2): spondyloepimetaphyseal dysplasia-short limb-abnormal calcification syndrome (OMIM:271665, 8/20)
- DDX3X (DEAD-box helicase 3 X-linked): Toriello-Carey syndrome (ORPHA:3338, frequent)
- DEPDC5 (DEP domain containing 5, GATOR1 subcomplex subunit): developmental and epileptic encephalopathy 111 (OMIM:620504, 2/7)
- DICER1 (dicer 1, ribonuclease III): global developmental delay - lung cysts - overgrowth - Wilms tumor syndrome (OMIM:618272, 1/2)
- DLK1 (delta like non-canonical Notch ligand 1): Kagami-Ogata syndrome due to paternal uniparental disomy of chromosome 14 (ORPHA:96334, occasional)
- DOT1L (DOT1 like histone lysine methyltransferase): Nil-Deshwar neurodevelopmental syndrome (OMIM:621265, 1/9)
- DVL1 (dishevelled segment polarity protein 1): autosomal dominant Robinow syndrome 1 (OMIM:180700, 3/6)
- EBP (EBP cholestenol delta-isomerase): MEND syndrome (ORPHA:401973, frequent)
- EP300 (EP300 lysine acetyltransferase): Rubinstein-Taybi syndrome due to CREBBP mutations (OMIM:180849)
- ETFA (electron transfer flavoprotein subunit alpha): multiple acyl-CoA dehydrogenase deficiency (OMIM:231680)
- ETFB (electron transfer flavoprotein subunit beta): multiple acyl-CoA dehydrogenase deficiency (OMIM:231680)
- ETFDH (electron transfer flavoprotein dehydrogenase): multiple acyl-CoA dehydrogenase deficiency (OMIM:231680)
- FAT4 (FAT atypical cadherin 4): van Maldergem syndrome 2 (OMIM:615546)
- FGFR2 (fibroblast growth factor receptor 2): Antley-Bixler syndrome without genital anomalies or disordered steroidogenesis (OMIM:207410)
- FGFR3 (fibroblast growth factor receptor 3): Thanatophoric dysplasia type 1 (ORPHA:1860, frequent); Achondroplasia (ORPHA:15, occasional); severe achondroplasia-developmental delay-acanthosis nigricans syndrome (OMIM:616482, 2/4)
- FLNA (filamin A): otopalatodigital syndrome type 2 (OMIM:304120); Melnick-Needles syndrome (OMIM:309350, 1/1)
- GLI2 (GLI family zinc finger 2): holoprosencephaly 9 (OMIM:610829, 1/4)
- GLI3 (GLI family zinc finger 3): Acrocallosal syndrome (ORPHA:36, occasional)
- GLIS3 (GLIS family zinc finger 3): neonatal diabetes mellitus with congenital hypothyroidism (OMIM:610199, occasional)
- HRAS (HRas proto-oncogene, GTPase): Costello syndrome (OMIM:218040)
- HYAL2 (hyaluronidase 2): Muggenthaler-Chowdhury-Chioza syndrome (OMIM:621063, 1/1)
- IFT140 (intraflagellar transport 140): short-rib thoracic dysplasia 9 with or without polydactyly (OMIM:266920, 1/1)
- INTU (inturned planar cell polarity protein): short-rib thoracic dysplasia 20 with polydactyly (OMIM:617925, 2/2)
- KIF7 (kinesin family member 7): Acrocallosal syndrome (ORPHA:36, occasional); acrocallosal syndrome (OMIM:200990, frequent)
- KLF1 (KLF transcription factor 1): anemia, congenital dyserythropoietic, type IVa (OMIM:613673, 1/2)
- LRP2 (LDL receptor related protein 2): Donnai-Barrow syndrome (ORPHA:2143, very frequent); Donnai-Barrow syndrome (OMIM:222448, 27/31)
- MASP1 (MBL associated serine protease 1): 3MC syndrome 1 (OMIM:257920)
- MED12 (mediator complex subunit 12): FG syndrome 1 (OMIM:305450)
- MEG3 (maternally expressed 3): Kagami-Ogata syndrome due to paternal uniparental disomy of chromosome 14 (ORPHA:96334, occasional)
- MID1 (midline 1): X-linked Opitz G/BBB syndrome (OMIM:300000, 1/7)
- MPDU1 (mannose-P-dolichol utilization defect 1): MPDU1-congenital disorder of glycosylation (OMIM:609180, 1/3); MPDU1-CDG (ORPHA:79323, occasional)
- MTOR (mechanistic target of rapamycin kinase): macrocephaly-intellectual disability-neurodevelopmental disorder-small thorax syndrome (OMIM:616638)
- NAA10 (N-alpha-acetyltransferase 10, NatA catalytic subunit): Ogden syndrome (OMIM:300855, 5/8)
- NDUFAF3 (NADH:ubiquinone oxidoreductase complex assembly factor 3): mitochondrial complex I deficiency, nuclear type 18 (OMIM:618240, 1/5)
- NSMCE3 (NSE3 component of SMC5/6 complex): lung disease, immunodeficiency, and chromosome breakage syndrome; (OMIM:617241, 2/4)
- P3H1 (prolyl 3-hydroxylase 1): osteogenesis imperfecta type 8 (OMIM:610915, 3/4)
- PCGF2 (polycomb group ring finger 2): turnpenny-fry syndrome (OMIM:618371, 1/13)
- PEX1 (peroxisomal biogenesis factor 1): peroxisome biogenesis disorder 1A (Zellweger) (OMIM:214100, 2/2); Neonatal adrenoleukodystrophy (ORPHA:44, frequent); Zellweger syndrome (ORPHA:912, very frequent)
- PEX10 (peroxisomal biogenesis factor 10): Neonatal adrenoleukodystrophy (ORPHA:44, frequent); Zellweger syndrome (ORPHA:912, very frequent)
- PEX11B (peroxisomal biogenesis factor 11 beta): Neonatal adrenoleukodystrophy (ORPHA:44, frequent); Zellweger syndrome (ORPHA:912, very frequent)
- PEX12 (peroxisomal biogenesis factor 12): peroxisome biogenesis disorder 3A (Zellweger) (OMIM:614859, 1/1); Neonatal adrenoleukodystrophy (ORPHA:44, frequent); Zellweger syndrome (ORPHA:912, very frequent)
- PEX13 (peroxisomal biogenesis factor 13): Neonatal adrenoleukodystrophy (ORPHA:44, frequent); peroxisome biogenesis disorder 11A (Zellweger) (OMIM:614883); Zellweger syndrome (ORPHA:912, very frequent)
- PEX14 (peroxisomal biogenesis factor 14): Neonatal adrenoleukodystrophy (ORPHA:44, frequent); Zellweger syndrome (ORPHA:912, very frequent)
- PEX16 (peroxisomal biogenesis factor 16): Neonatal adrenoleukodystrophy (ORPHA:44, frequent); Zellweger syndrome (ORPHA:912, very frequent)
- PEX19 (peroxisomal biogenesis factor 19): Neonatal adrenoleukodystrophy (ORPHA:44, frequent); peroxisome biogenesis disorder 12A (Zellweger) (OMIM:614886, 1/1); Zellweger syndrome (ORPHA:912, very frequent)
- PEX2 (peroxisomal biogenesis factor 2): peroxisome biogenesis disorder 5A (Zellweger) (OMIM:614866, 2/4); Neonatal adrenoleukodystrophy (ORPHA:44, frequent); Zellweger syndrome (ORPHA:912, very frequent)
- PEX26 (peroxisomal biogenesis factor 26): peroxisome biogenesis disorder 7A (Zellweger) (OMIM:614872, 1/1); Neonatal adrenoleukodystrophy (ORPHA:44, frequent); Zellweger syndrome (ORPHA:912, very frequent)
- PEX3 (peroxisomal biogenesis factor 3): Neonatal adrenoleukodystrophy (ORPHA:44, frequent); Zellweger syndrome (ORPHA:912, very frequent)
- PEX5 (peroxisomal biogenesis factor 5): Neonatal adrenoleukodystrophy (ORPHA:44, frequent); Zellweger syndrome (ORPHA:912, very frequent)
- PEX6 (peroxisomal biogenesis factor 6): Neonatal adrenoleukodystrophy (ORPHA:44, frequent); Zellweger syndrome (ORPHA:912, very frequent)
- PIEZO2 (piezo type mechanosensitive ion channel component 2): Marden-Walker syndrome (OMIM:248700)
- PIGQ (phosphatidylinositol glycan anchor biosynthesis class Q): developmental and epileptic encephalopathy, 77 (OMIM:618548, 1/1)
- POR (cytochrome p450 oxidoreductase): Congenital adrenal hyperplasia due to cytochrome P450 oxidoreductase deficiency (ORPHA:95699, occasional); Antley-Bixler syndrome without genital anomalies or disordered steroidogenesis (OMIM:207410)
- PPIB (peptidylprolyl isomerase B): osteogenesis imperfecta type 9 (OMIM:259440, 3/3)
- PPP2R5C (protein phosphatase 2 regulatory subunit B'gamma): Houge-Janssens syndrome 4 (OMIM:621185, 1/24)
- PPP2R5D (protein phosphatase 2 regulatory subunit B'delta): Houge-Janssens syndrome type 1 (ORPHA:457279, very rare)
- RECQL4 (RecQ like helicase 4): Baller-Gerold syndrome (OMIM:218600, 3/6)
- RMP64 (ribonuclease MRP subunit p64): anauxetic dysplasia 3 (OMIM:618853, 2/4)
- RNU12 (RNA, U12 small nuclear): Craniosynostosis-anal anomalies-porokeratosis syndrome (ORPHA:85199, very frequent)
- ROR2 (ROR family WNT receptor 2): brachydactyly type B1 (OMIM:113000); autosomal recessive Robinow syndrome (OMIM:268310)
- RTL1 (retrotransposon Gag like 1): Kagami-Ogata syndrome due to paternal uniparental disomy of chromosome 14 (ORPHA:96334, occasional)
- SEC23A (SEC23 homolog A, COPII component): craniolenticulosutural dysplasia (OMIM:607812, 4/4)
- SETBP1 (SET binding protein 1): Schinzel-Giedion syndrome (ORPHA:798, frequent)
- SH3PXD2B (SH3 and PX domains 2B): Frank-Ter Haar syndrome (OMIM:249420, 17/17)
- SIX2 (SIX homeobox 2): SIX2-related frontonasal dysplasia (ORPHA:488437, frequent)
- SKI (SKI proto-oncogene): Shprintzen-Goldberg syndrome (OMIM:182212)
- SLC25A24 (solute carrier family 25 member 24): Progeroid syndrome, Petty type (ORPHA:2963, very frequent); Fontaine progeroid syndrome (OMIM:612289, 4/4)
- SMG9 (SMG9 nonsense mediated mRNA decay factor): heart and brain malformation syndrome (OMIM:616920, 1/2)
- SOX9 (SRY-box transcription factor 9): campomelic dysplasia (OMIM:114290)
- SUPT7L (SPT7 like, STAGA complex subunit gamma): FISCHER-ZIRNSAK PROGEROID SYNDROME (OMIM:621130, 1/1)
- TALDO1 (transaldolase 1): transaldolase deficiency (OMIM:606003)
- TBC1D32 (TBC1 domain family member 32): Alsahan-Harris syndrome (OMIM:621307, 1/1)
- TSHB (thyroid stimulating hormone subunit beta): isolated thyroid-stimulating hormone deficiency (OMIM:275100, 2/3)
- TWIST1 (twist family bHLH transcription factor 1): Sweeney-Cox syndrome (OMIM:617746, 1/2)
- VPS35L (VPS35 endosomal protein sorting factor like): Ritscher-Schinzel syndrome 3 (OMIM:619135, 2/2)
- WNT5A (Wnt family member 5A): autosomal dominant Robinow syndrome 1 (OMIM:180700, 3/6)
- WT1 (WT1 transcription factor): Denys-Drash syndrome (OMIM:194080, 1/1)
- ZFX (zinc finger protein X-linked): intellectual developmental disorder, X-linked, syndromic 37 (OMIM:301118, 1/18)
- ZMPSTE24 (zinc metallopeptidase STE24): restrictive dermopathy 1 (OMIM:275210, 7/7)
